# St18

Organism: Mus musculus
Source: miEAA, miRTarBase mature

microRNAs (20):
- mmu-miR-669m-5p
- mmu-miR-1198-5p
- mmu-miR-297a-5p
- mmu-miR-297b-5p
- mmu-miR-466i-5p
- mmu-miR-1187
- mmu-miR-297c-5p
- mmu-miR-511-3p
- mmu-miR-511-5p
- mmu-miR-466j
- mmu-miR-466l-5p
- mmu-miR-466n-5p
- mmu-miR-5101
- mmu-miR-466m-5p
- mmu-miR-466d-5p
- mmu-miR-466h-5p
- mmu-miR-466e-5p
- mmu-miR-466p-5p
- mmu-miR-466a-5p
- mmu-miR-466k
